# branching morphogenesis of an epithelial tube

Organism: Mus musculus
Source: miEAA, miRPathDB GO Biological process mature

microRNAs (9):
- mmu-miR-135a-5p
- mmu-miR-135b-5p
- mmu-miR-142a-5p
- mmu-miR-23a-3p
- mmu-miR-23b-3p
- mmu-miR-503-5p
- mmu-miR-511-5p
- mmu-miR-532-5p
- mmu-miR-582-5p
